microRNA set: mmu00140 Steroid hormone biosynthesis
Species: Mus musculus
Database: miEAA, miRWalk Pathways mature

microRNAs (2):
- mmu-miR-26a-5p
- mmu-miR-503-5p
